Organism: Homo sapiens
Source: Human Phenotype Ontology gene annotations

Genes with this phenotype in their diseases (3):
- GNAS (GNAS complex locus): Cushing syndrome due to bilateral macronodular adrenocortical disease (ORPHA:189427, frequent)
- KDM1A (lysine demethylase 1A): Cushing syndrome due to bilateral macronodular adrenocortical disease (ORPHA:189427, frequent)
- ARMC5 (armadillo repeat containing 5): Cushing syndrome due to bilateral macronodular adrenocortical disease (ORPHA:189427, frequent)

Further genes annotated to more specific terms (4):
- GMPPA (GDP-mannose pyrophosphorylase A)
- HSD3B2 (hydroxy-delta-5-steroid dehydrogenase, 3 beta- and steroid delta-isomerase 2)
- TRAPPC11 (trafficking protein particle complex subunit 11)
- AAAS (aladin WD repeat nucleoporin)

Phenotype: Abnormal response to corticotropin releasing hormone stimulation test
An anomalous response to the corticotropin releasing hormone (CRH) stimulation test. Normally,CRH is released by the hypothalamus to induce adrenocorticotropic hormone (ACTH) release by the anterior pituitary. In the stimulation test, CRH is administered intravenously and ACTH and cortisol are measured at intervals.
Identifier: HP:0031077
Synonyms: Abnormal response to CRH stimulation test
Parent terms: is a Abnormal response to endocrine stimulation test
Child terms with annotated genes: Impaired cortisol response to corticotropin releasing hormone stimulation test (4)
